secretory vesicle
Mus musculus, Gene Ontology annotations

A cytoplasmic, membrane bound vesicle that is capable of fusing to the plasma membrane to release its contents into the extracellular space.

Identifier: GO:0099503
Parent terms: is a cytoplasmic vesicle
Child terms with annotated genes: secretory granule (577); exocytic vesicle (328)
Aspect: cellular component
Further genes annotated only to more specific terms: 820
Evidence codes: IBA biological aspect of ancestor; IDA direct assay; IEA electronic annotation; ISO sequence orthology

Genes annotated directly (9):
- Baiap3 (BAI1-associated protein 3): is active in, IBA
- Ntf3 (neurotrophin 3): is active in, IDA PMID:19238500
- Bdnf (brain derived neurotrophic factor): is active in, IDA PMID:19238500
- Dnm1l (dynamin 1-like): located in, ISO; IEA
- Caps2 (calcyphosphine 2): is active in, IDA PMID:19238500
- Slc30a2 (solute carrier family 30 (zinc transporter), member 2): located in, ISO
- Map6 (microtubule-associated protein 6): located in, ISO
- Rab10 (RAB10, member RAS oncogene family): is active in, IBA
- Bicd1 (BICD cargo adaptor 1): located in, ISO

Genes annotated directly: located in, IEA (5):
App, Atp8a1, Ncstn, Rab3d, Syt7
